# 46 XX gonadal dysgenesis

Organism: Mus musculus
Source: Alliance of Genome Resources disease annotations
Evidence codes: IEA electronic annotation; TAS traceable author statement

A gonadal dysgenesis that is characterized by the lack of functional ovaries to induce puberty in an otherwise 46,XX female.

Associated genes (4):
- Fancl (Fanconi anemia, complementation group L): implicated, TAS (Fancl<gcd>) PMID:8373945
- Fshr (follicle stimulating hormone receptor): implicated via orthology, IEA based on FSHR (Hsa)
- Hrob (homologous recombination factor with OB-fold): implicated via orthology, IEA based on HROB (Hsa)
- Nup107 (nucleoporin 107): implicated via orthology, IEA based on Nup107 (Dme)

Further genes annotated to more specific terms (10):
Bmp15, Esr2, Mcm9, Mrps22, Psmc3ip, Sohlh1, Sox9, Spidr, Sry, Zswim7

Identifier: DOID:14450
Synonyms: Gonadal Dysgenesis, XX Type; Ovarian Dysgenesis; Pure Gonadal Dysgenesis, 46,XX; XXGD; XX Gonadal Dysgenesis
Parent terms: is a gonadal dysgenesis; is a 46, XX Disorders of Sex Development; is a Primary Ovarian Failure
Child terms with annotated genes: ovarian dysgenesis 9 (1); ovarian dysgenesis 10 (1); ovarian dysgenesis 1 (1); ovarian dysgenesis 2 (1); ovarian dysgenesis 3 (1); ovarian dysgenesis 4 (1); ovarian dysgenesis 5 (1); ovarian dysgenesis 6 (1); ovarian dysgenesis 7 (1); ovarian dysgenesis 8 (1); 46,XX sex reversal 1 (1); 46,XX sex reversal 2 (1)
